Regulon: AT1G23810 binding targets
Species: Arabidopsis thaliana
Database: Plant Cistrome DAP-seq (O'Malley et al. 2016)
Family: Orphan
Product: Paired amphipathic helix (PAH2) superfamily protein
GEO sample: GSM1925615
Assay: DAP-seq on native, methylated leaf genomic DNA
Peaks: 427
Target rule: peak summit from 1,000 bp upstream to 200 bp downstream of the gene start

Genes with a peak near their start (122):
AT1G59725, LATE, AT5G55970, CDC48B, AT1G04645, AT5G52540, MAC5A, AT2G41233, AT-HSFB2B, AT2G01023, DDB1A, AT4G14272, Cpn60beta2, AT1G67690, ENODL11, HSP70T-2, AT3G60180, PCNA1, AT3G50620, AT3G11770, AT1G27008, AT3G15909, AT3G41979, ftsh4, AT2G25330,
AT2G27200, UBC2, AT1G67470, VDAC4, LOX4, AT3G17350, UCNL, AT1G66090, GAUT12, AT5G10320, AT5G09890, BHLH92, FER2, AT5G18970, SOFL2, CYP72A8, RTFL15, IMS2, ORS1, AT3G05327, AT3G07090, AT1G68862, MAC5B, AT1G02952, AT1G65020,
AT4G29980, AT3G58820, AT1G22110, TAF7, SCL33, AT2G06000, ECT2, MLH1, AT-HSFA7B, AT3G47070, GAUT4, AT2G30615, NAC2, AT2G01010, AT3G05835, AT2G24680, HD2C, AT4G18450, AT1G74240, J3, AT2G29030, AT4G12240, AT1G53060, WRKY9, GSTF6,
MEE50, AT2G02750, AT1G20065, GSTF7, SK18, AT4G08910, SLAH2, AT2G21120, AT5G53100, VMA10, SK19, AT3G46390, AT3G02500, AT1G10330, AT1G66080, TOPP1, CDC48, PCNA2, D2HGDH, HSFA2, AT5G11140, AT5G52901, AT1G76520, AT5G49555, Hsp70-2,
AT1G32730, YAO, AT1G69250, AT2G08986, AT4G17585, Hsp70-15, AT1G27090, AT5G55770, cpHsc70-2, AT3G48400, AT5G52010, AT3G63340, AT2G34370, AT5G43660, EMB2777, AT3G50560, AT2G29820, SYN1, AT2G43640, AT5G07310, RHL41, VIM1
